Organism: Homo sapiens
Source: Enrichr library Elsevier Pathway Collection
Set type: genes taking part in a curated pathway
Resource: http://www.transgene.ru/disease-pathways/

Genes (63):
PAK1 VAV1 TNF PIM1 CD40 FCER1G TSLP MAP2K1 GNAI1 SYK HRH4 MAPK8 MS4A2 CD80 HDC STAT3 GRAP2 BAD IL3RA MAP2K6 MAP2K7 PLCG1 PDPK1 PLCB1 TRAF6
SOS1 RAF1 IL13 GAB2 C5AR1 IRAK4 MYD88 LAT2 LCP2 IL3 IGHD MAPK14 GRB2 ITPR1 FCER1A NCK1 CDC42 IQGAP1 GNA15 IL33 RAC1 AKT1 JAK1 IL6 JAK2
LYN MAP3K1 IL33R LAT IL4 IRAK1 TLR2 IKBKG STAT5A CD4 IFI30 MAP3K7 NFKBIA

Gene set: Basophil Activation in Asthma
